Organism: Mus musculus
Source: TFLink, small- and large-scale evidence (part 2 of 2)

Targets, continued:
Msto1, Msx1, Mtap, Mtbp, Mtch2, Mtcl2, Mtco1, Mtdh, Mterf2, Mterf3, Mterf4, Mtf1, Mtf2, Mtfmt, Mtfr1, Mtfr1l, Mtfr2, Mtg1, Mtg2, Mthfd1, Mthfd2l, Mthfsd, Mtif2, Mtln, Mtmr10,
Mtmr14, Mtmr2, Mtmr4, Mtmr6, Mtmr7, Mtmr9, Mtnap1, Mtnd1, Mtnd2, Mtnd3, Mtnd4, Mtnd4l, Mtnd5, Mtor, Mtpap, Mtpn, Mtr, Mtres1, Mtrr, Mtus1, Mtx1, Mtx2, Mtx3, Muc1, Mul1,
Mvb12a, Mvd, Mvk, Mxd1, Mxd4, Mxi1, Mybbp1a, Mybl2, Mycbp, Mycbp2, Myd88, Mydgf, Myg1, Myh10, Myl12a, Myl4, Myl6, Myl6b, Mylip, Mynn, Myo18a, Myo1c, Myo1h, Myo7a, Mypop,
Mzt2, N4bp1, N4bp2, N4bp2l2, N4bp3, Naa10, Naa12, Naa15, Naa16, Naa20, Naa30, Naa35, Naa40, Naa50, Naa60, Naa80, Naaa, Nab1, Nabp1, Nabp2, Nacc1, Nadk, Nadsyn1, Nae1, Naf1,
Nagk, Naglu, Nagpa, Nans, Nap1l1, Nap1l4, Napa, Napb, Napepld, Napg, Napsa, Narf, Nars1, Nars2, Nasp, Nat10, Nat8f1, Nat9, Naxe, Nbeal1, Nbeal2, Ncan, Ncapg, Ncapg2, Ncaph,
Ncbp1, Ncbp2, Ncbp2as2, Ncbp3, Nceh1, Ncf2, Nck1, Nckap1l, Nckipsd, Ncoa2, Ncoa4, Ncoa5, Ncoa7, Ncs1, Ncstn, Ndel1, Ndfip1, Ndfip2, Ndor1, Ndrg3, Ndufa10, Ndufa11, Ndufa12, Ndufa13, Ndufa2,
Ndufa3, Ndufa5, Ndufa6, Ndufa8, Ndufa9, Ndufab1, Ndufaf1, Ndufaf3, Ndufaf4, Ndufaf5, Ndufaf6, Ndufaf7, Ndufaf8, Ndufb10, Ndufb3, Ndufb4, Ndufb6, Ndufb7, Ndufb8, Ndufb9, Ndufc1, Ndufc2, Ndufs1, Ndufs2, Ndufs3,
Ndufs4, Ndufs5, Ndufs6, Ndufv1, Necap2, Nedd4, Nedd8, Nedd9, Nefl, Nefm, Neil1, Nek1, Nek11, Nek2, Nek4, Nek6, Nek9, Nelfa, Nelfb, Nelfcd, Nelfe, Nemf, Nemp1, Nemp2, Net1,
Neu1, Neurl2, Neurl4, Neurod4, Nf1, Nfam1, Nfat5, Nfatc2ip, Nfia, Nfic, Nfix, Nfkbid, Nfkbil1, Nfkbiz, Nfrkb, Nfs1, Nfu1, Nfx1, Nfya, Nfyb, Nfyc, Ngly1, Nhej1, Nhlrc1, Niban1,
Nifk, Ninj2, Nipa2, Nipbl, Nipsnap2, Nipsnap3b, Nit1, Nit2, Nkapd1, Nkiras1, Nkiras2, Nktr, Nkx1-2, Nkx2-1, Nkx2-4, Nkx2-6, Nkx2-9, Nle1, Nln, Nlrp12, Nmbr, Nmd3, Nme1, Nme2, Nme4,
Nme7, Nmi, Nmnat1, Nmnat3, Nmrk1, Nmt2, Nnat, Noa1, Noazfp, Nob1, Noc2l, Noc3l, Noc4l, Nol10, Nol11, Nol3, Nol4, Nol4l, Nol6, Nol7, Nol8, Nol9, Nolc1, Nomo1, Nono,
Nop10, Nop14, Nop2, Nop56, Nop58, Nopchap1, Nos2, Nosip, Nova1, Noxo1, Npat, Npc1, Npcd, Npdc1, Npff, Nphp1, Nphp3, Nphp4, Nploc4, Npm1, Nppb, Nprl2, Nprl3, Nptx1, Nptxr,
Nr1d1, Nr1h3, Nr2c2, Nr2e1, Nr2f1, Nr2f2, Nr3c2, Nr4a1, Nr4a2, Nr4a3, Nr5a1, Nr5a2, Nr6a1, Nras, Nrbp1, Nrdc, Nrde2, Nrip1, Nrm, Nrros, Nrtn, Nrxn1, Nrxn2, Nsa2, Nsdhl,
Nsf, Nsfl1c, Nsl1, Nsmce1, Nsmce2, Nsmce3, Nsmce4a, Nsmf, Nsrp1, Nsun2, Nsun4, Nsun5, Nsun6, Nt5c, Nt5c2, Nt5c3, Nt5c3b, Nt5dc1, Nt5m, Ntan1, Ntn3, Nub1, Nubp1, Nubpl, Nucb2,
Nucleolin, Nudc, Nudt1, Nudt13, Nudt16, Nudt18, Nudt19, Nudt21, Nudt3, Nudt5, Nudt7, Nudt9, Nuf2, Nufip1, Nufip2, Numa1, Nup107, Nup133, Nup153, Nup155, Nup188, Nup205, Nup214, Nup35, Nup37,
Nup42, Nup43, Nup50, Nup54, Nup85, Nup93, Nutf2, Nvl, Nwd1, Nxf1, Nxn, Nxpe5, Nxph1, Nxt1, Nyap1, Oard1, Oas1b, Oas1c, Oasl1, Obi1, Obscn, Ocel1, Ociad1, Odad1, Odad3,
Odad4, Odc1, Odf2l, Odr4, Ogdh, Ogdhl, Ogfod1, Ogfod2, Ogg1, Ogt, Olfm3, Olfml2b, Olig3, Oma1, Onecut3, Opa1, Opa3, Opcml, Oprm1, Or10ad1, Or10v9, Or13c3, Or14a260, Or14c41, Or1j21,
Or2aj5, Or2f1b, Or4d10, Or5ac20, Or5m8, Or5m9b, Or6c219, Or8b1, Or8b56, Or8g33, Or8g35, Or8g53, Or8i2, Orai3, Orc1, Orc2, Orc3, Orc4, Orc5, Orm1, Ormdl1, Ormdl2, Ormdl3, Os9, Osbp,
Osbp2, Osbpl11, Osbpl1a, Osbpl9, Oser1, Osgep, Osgin1, Osgin2, Ost4, Ostc, Ostm1, Otud1, Otud3, Otud5, Otud6b, Otud7b, Otulin, Otulinl, Otx1, Ovol2, Oxld1, Oxnad1, Oxr1, Oxsm, Oxsr1,
P2rx1, P2rx3, P2ry14, P2ry6, P4ha1, P4hb, Pa2g4, Pabir1, Pabir2, Pabpc1, Pabpc4, Pabpn1, Pacc1, Pacrg, Pacsin2, Paf1, Pafah1b1, Pafah1b2, Pafah2, Pag1, Pagr1a, Pagr1b, Paics, Paip2, Paip2b,
Pak1ip1, Pak4, Palb2, Pam16, Pan2, Pan3, Pank2, Papln, Papss1, Papss2, Paqr3, Paqr7, Pard3, Pard6b, Park7, Parn, Parp11, Parp2, Parp3, Parp4, Parp6, Parp9, Parpbp, Parvg, Pask,
Pate2, Patl1, Patz1, Pax2, Pax3, Pax5, Pax6, Pax7, Paxbp1, Pbdc1, Pbk, Pbld1, Pbld2, Pbrm1, Pcbd2, Pcbp2, Pcbp3, Pcca, Pccb, Pcdh8, Pced1a, Pcgf1, Pcgf3, Pcgf5, Pcif1,
Pclo, Pcmt1, Pcmtd1, Pcmtd2, Pcna, Pcnp, Pcnx3, Pcnx4, Pcp4l1, Pcsk7, Pcx, Pcyox1, Pcyt2, Pdap1, Pdcd11, Pdcd2, Pdcd2l, Pdcd5, Pdcd6ip, Pdcd7, Pdcl3, Pde10a, Pde5a, Pde6d, Pde7a,
Pde7b, Pde8a, Pdgfra, Pdha1, Pdia3, Pdia6, Pdik1l, Pdk1, Pdrg1, Pds5a, Pds5b, Pdxk, Pdzd11, Pebp1, Pecam1, Pecr, Peds1, Pef1, Peg3, Peli1, Pelo, Pelp1, Penk, Pepd, Per1,
Pet100, Pex1, Pex11g, Pex12, Pex13, Pex14, Pex19, Pex3, Pex5, Pex7, Pf4, Pfas, Pfdn1, Pfdn2, Pfdn4, Pfdn5, Pfkfb1, Pfkfb3, Pfkfb4, Pfkl, Pfkp, Pfn4, Pgam1, Pgam5, Pgap1,
Pgap3, Pgap4, Pgbd5, Pgd, Pgghg, Pgk1, Pgls, Pglyrp1, Pgm2, Pgm3, Pgp, Pgrmc1, Pgrmc2, Pgs1, Phactr4, Phb1, Phb2, Phf12, Phf14, Phf19, Phf20, Phf20l1, Phf21a, Phf3, Phf8,
Phip, Phkb, Phkg2, Phlda3, Phlpp2, Phospho2, Phox2b, Phrf1, Phyhipl, Phykpl, Pi16, Pi4k2a, Pi4ka, Pias1, Pias2, Pias3, Pias4, Picalm, Pierce2, Piezo1, Piga, Pigb, Pigc, Pigf, Pigh,
Pigk, Pigl, Pigm, Pigo, Pigp, Pigq, Pigs, Pigu, Pigx, Pigyl, Pigz, Pih1d2, Pik3ap1, Pik3c2a, Pik3c3, Pik3ca, Pik3cd, Pik3cg, Pik3r2, Pik3r4, Pik3r5, Pikfyve, Pim3, Pimreg, Pink1,
Pinx1, Pip4k2a, Pip4k2c, Pip4p1, Pip5k1a, Pisd, Pithd1, Pitpna, Pitpnb, Pitpnc1, Pitpnm1, Pitpnm2, Pitrm1, Pitx2, Pitx3, Pkd1, Pkd2l2, Pkib, Pkig, Pkmyt1, Pkn2, Pknox1, Pkp4, Pla2g12a, Pla2g15,
Pla2g4a, Pla2g6, Plcb2, Plcb3, Plcb4, Plcg1, Plcg2, Plch1, Plcxd2, Pld3, Plek, Plekha1, Plekha3, Plekha4, Plekha8, Plekhb2, Plekhf1, Plekhg2, Plekhh1, Plekhj1, Plekhm3, Plgrkt, Plin2, Plin3, Plk1,
Plk3, Plk4, Pllp, Plod3, Plpp5, Plpp6, Plppr2, Plppr3, Plscr1, Plxna1, Plxnc1, Plxnd1, Pmaip1, Pmm2, Pmpcb, Pms1, Pms2, Pnisr, Pnkd, Pnkp, Pnn, Pno1, Pnp, Pnpla2, Pnpla6,
Pnpla7, Pnpla8, Pnpo, Pnpt1, Pnrc1, Poc5, Pogk, Poglut1, Pola1, Pola2, Pold1, Pold2, Pold3, Poldip2, Pole4, Polg2, Polh, Poli, Polm, Poln, Polq, Polr1b, Polr1c, Polr1d, Polr1f,
Polr1h, Polr1has, Polr2a, Polr2b, Polr2c, Polr2e, Polr2f, Polr2g, Polr2h, Polr2i, Polr2j, Polr2l, Polr2m, Polr3a, Polr3b, Polr3c, Polr3e, Polr3f, Polr3gl, Polrmt, Pom121, Pomgnt1, Pomgnt2, Pomp, Pomt1,
Pon2, Pon3, Pop4, Pop5, Pop7, Por, Porcn, Pot1a, Pot1b, Pou2f1, Pou2f2, Pou4f1, Ppa2, Ppan, Ppat, Ppcdc, Ppcs, Ppfia1, Ppfibp1, Pphln1, Ppib, Ppid, Ppif, Ppig, Ppih,
Ppil2, Ppil4, Ppip5k1, Ppl, Ppm1a, Ppm1f, Ppm1g, Ppm1h, Ppme1, Ppp1ca, Ppp1cb, Ppp1cc, Ppp1r10, Ppp1r11, Ppp1r12b, Ppp1r12c, Ppp1r14a, Ppp1r15a, Ppp1r15b, Ppp1r16a, Ppp1r21, Ppp1r35, Ppp1r37, Ppp1r3e, Ppp1r7,
Ppp1r8, Ppp1r9a, Ppp1r9b, Ppp2ca, Ppp2cb, Ppp2r3d, Ppp2r5a, Ppp2r5b, Ppp2r5d, Ppp3ca, Ppp3r1, Ppp4c, Ppp4r1, Ppp4r2, Ppp4r3a, Ppp4r3b, Ppp6c, Ppp6r1, Ppp6r3, Ppwd1, Pqbp1, Pradc1, Pram1, Pramel12, Prc1,
Prcp, Prdm1, Prdm10, Prdm11, Prdm6, Prdm9, Prdx1, Prdx3, Prdx5, Preb, Prelid1, Prelid3b, Prepl, Prickle4, Prim1, Primpol, Prkab1, Prkab2, Prkacb, Prkag1, Prkar1b, Prkca, Prkcb, Prkcsh, Prkn,
Prkrip1, Prkx, Prmt2, Prmt3, Prmt5, Prmt6, Prmt7, Prmt9, Prnd, Prob1, Prodh, Prorsd1, Prpf19, Prpf3, Prpf31, Prpf38a, Prpf38b, Prpf39, Prpf4, Prpf40a, Prpf40b, Prpf6, Prpf8, Prps1l3, Prps2,
Prpsap2, Prr14l, Prrc1, Prrc2c, Prrg2, Prrg4, Prrx1, Prss16, Prss36, Prss43, Prtn3, Prxl2a, Prxl2b, Prxl2c, Psap, Psat1, Psd, Psen1, Psen2, Psenen, Psip1, Psma1, Psma2, Psma4, Psma5,
Psma6, Psmb1, Psmb2, Psmb3, Psmb4, Psmb5, Psmb6, Psmb9, Psmc2, Psmc3, Psmc4, Psmc5, Psmc6, Psmd1, Psmd10, Psmd11, Psmd12, Psmd14, Psmd2, Psmd3, Psmd5, Psmd6, Psmd8, Psmd9, Psme4,
Psmf1, Psmg1, Psmg3, Pspc1, Psph, Pstk, Pstpip1, Ptafr, Ptbp1, Ptbp2, Ptcd1, Ptcd2, Ptdss1, Ptdss2, Pten, Pter, Ptges, Ptgr2, Ptgs1, Ptgs2, Ptk2, Ptma, Ptp4a1, Ptpa, Ptpdc1,
Ptpn11, Ptpn12, Ptpn18, Ptpn2, Ptpn22, Ptpn23, Ptpn3, Ptpn4, Ptpn6, Ptpra, Ptpre, Ptprn2, Ptprs, Ptpru, Ptrh1, Ptrh2, Ptrhd1, Pts, Pttg1ip, Pum1, Pum2, Pura, Pus10, Pus3, Pus7l,
Pwp1, Pwp2, Pwwp3a, Pxdc1, Pxk, Pxmp4, Pxn, Pxylp1, Pycr1, Pycr2, Pygo2, Pyurf, Qars1, Qdpr, Qki, Qng1, Qpctl, Qrich1, Qrsl1, Qser1, Qtgal, Qtrt1, Qtrt2, R3hcc1, R3hcc1l,
R3hdm1, R3hdm2, Rab10, Rab11fip1, Rab11fip2, Rab12, Rab13, Rab14, Rab18, Rab1b, Rab20, Rab21, Rab22a, Rab23, Rab24, Rab27a, Rab2b, Rab32, Rab33b, Rab35, Rab37, Rab39a, Rab3a, Rab3gap1, Rab3gap2,
Rab3il1, Rab4b, Rab5c, Rab5if, Rab7, Rab8a, Rabac1, Rabgap1, Rabgap1l, Rabgef1, Rabggta, Rabggtb, Rabif, Rac2, Rad1, Rad18, Rad21, Rad23a, Rad23b, Rad50, Rad51, Rad51ap1, Rad51ap2, Rad51b, Rad51c,
Rad54b, Rad54l, Rad54l2, Rad9a, Radil, Rae1, Raf1, Rai1, Rala, Ralb, Ralbp1, Ralgapa1, Ralgapa2, Ralgapb, Ralgds, Ralgps1, Raly, Ralyl, Ranbp1, Ranbp3, Ranbp6, Rangap1, Rap1gds1, Rap2a, Rap2c,
Rapgef1, Rapgef3, Rapgef6, Rapsn, Rara, Rarg, Rarres1, Rars2, Rasa1, Rasa2, Rasal2, Rasd1, Rasgef1c, Rasgrf1, Rasgrp2, Rasl11b, Rassf1, Rassf2, Rassf3, Rassf4, Rassf5, Rassf7, Raver1, Rb1cc1, Rbak,
Rbbp4, Rbbp5, Rbck1, Rbfa, Rbis, Rbks, Rbm12, Rbm12b2, Rbm14, Rbm15, Rbm17, Rbm18, Rbm19, Rbm26, Rbm27, Rbm34, Rbm39, Rbm42, Rbm43, Rbm45, Rbm47, Rbm48, Rbm4b, Rbm5, Rbm6,
Rbm7, Rbm8a, Rbmx, Rbmxl1, Rbpms, Rbpms2, Rbsn, Rbx1, Rc3h1, Rc3h2, Rcan1, Rcan2, Rcbtb1, Rcbtb2, Rcc1, Rcc1l, Rcc2, Rce1, Rchy1, Rcn2, Rcsd1, Rdh11, Rdh12, Rdh13, Rdh14,
Rdh5, Recql, Recql4, Recql5, Reep3, Relb, Rell2, Repin1, Rer1, Rere, Rerg, Resf1, Retreg1, Retreg2, Retreg3, Rexo2, Rexo4, Rexo5, Rfc1, Rfc2, Rfc3, Rfc4, Rfesd, Rflnb, Rft1,
Rfx2, Rfx3, Rfx5, Rfxank, Rfxap, Rgcc, Rgl1, Rgl2, Rgs18, Rgs2, Rgs8, Rgs9, Rheb, Rhebl1, Rhno1, Rhoa, Rhobtb1, Rhobtb2, Rhoj, Rhot1, Rhpn2, Ric1, Ric8a, Rif1, Rin2,
Rin3, Ring1, Rint1, Riox2, Ripor2, Ripply2, Rlf, Rlim, Rmc1, Rmdn1, Rmdn3, Rmi2, Rmnd1, Rmp64, Rnaseh1, Rnaseh2b, Rnasel, Rnd1, Rnf10, Rnf11, Rnf115, Rnf121, Rnf123, Rnf13, Rnf130,
Rnf135, Rnf14, Rnf141, Rnf146, Rnf166, Rnf167, Rnf170, Rnf185, Rnf187, Rnf19a, Rnf19b, Rnf2, Rnf20, Rnf207, Rnf212, Rnf213, Rnf214, Rnf216, Rnf217, Rnf220, Rnf227, Rnf26, Rnf38, Rnf40, Rnf44,
Rnf6, Rnf7, Rnf8, Rnft1, Rnft2, Rngtt, Rnh1, Rnmt, Rnpc3, Rnpepl1, Ro60, Robo3, Rock1, Rock2, Rogdi, Romo1, Ropn1l, Rpa1, Rpa3, Rpap1, Rpap3, Rpe, Rpf1, Rpgrip1l, Rph3a,
Rpia, Rpl10, Rpl10a, Rpl11, Rpl12, Rpl13, Rpl13a, Rpl14, Rpl15, Rpl17, Rpl18, Rpl18a, Rpl19, Rpl22, Rpl22l1, Rpl23, Rpl26, Rpl27, Rpl27a, Rpl28, Rpl29, Rpl3, Rpl30, Rpl31, Rpl34,
Rpl35, Rpl35a, Rpl36, Rpl36a, Rpl37, Rpl38, Rpl4, Rpl5, Rpl6, Rpl7a, Rpl8, Rpl9, Rplp0, Rplp1, Rplp2, Rpn1, Rpn2, Rpp30, Rpp38, Rprd2, Rps10, Rps11, Rps12, Rps13, Rps14,
Rps15a, Rps16, Rps17, Rps19bp1, Rps2, Rps20, Rps21, Rps23, Rps24, Rps26, Rps27a, Rps27l, Rps4x, Rps5, Rps6, Rps6ka3, Rps6ka4, Rps6kb1, Rps6kb2, Rps8, Rps9, Rpsa, Rptor, Rpusd1, Rpusd2,
Rpusd3, Rpusd4, Rragc, Rreb1, Rrm1, Rrm2, Rrm2b, Rrn3, Rrp1, Rrp12, Rrp15, Rrp1b, Rrp7a, Rrp8, Rrp9, Rsad1, Rsbn1, Rsbn1l, Rsl1d1, Rsph3b, Rsrc1, Rsrp1, Rtca, Rtel1, Rtf1,
Rtkn2, Rtn3, Rtn4, Rtn4ip1, Rtn4r, Rtraf, Rttn, Rubcn, Rufy2, Rufy3, Rufy4, Rundc3a, Runx2, Runx3, Rusc1, Rusf1, Ruvbl1, Ruvbl2, Rwdd1, Rwdd2a, Rwdd3, Rxrb, Rxylt1, Rybp, S100a3,
S100a6, S100a8, S100a9, Saal1, Sacm1l, Sacs, Sae1, Safb, Safb2, Sall4, Samd1, Samd10, Samd11, Samhd1, Samsn1, Samtor, Sap30bp, Sap30l, Sar1b, Saraf, Sarnp, Sars1, Sars2, Sart1, Sart3,
Sash1, Sash3, Sass6, Sat1, Satb2, Sav1, Saxo2, Saxo6, Saysd1, Sbds, Sbf1, Sbno2, Sc5d, Scaf11, Scaf8, Scamp2, Scamp3, Scamp4, Scamp5, Scap, Scarb1, Sccpdh, Scfd1, Scfd2, Scg2,
Scgb1c1, Scimp, Scin, Sclt1, Scly, Scml4, Scn2a, Scn9a, Scnm1, Sco1, Scoc, Scp2, Scpep1, Scrib, Scrn2, Scrt1, Scyl2, Sdad1, Sdcbp, Sdccag8, Sde2, Sdf2, Sdf4, Sdha, Sdhaf3,
Sdhaf4, Sdhb, Sdhc, Sdhd, Sdk1, Sec13, Sec14l1, Sec16a, Sec22a, Sec22b, Sec22c, Sec23ip, Sec24a, Sec24d, Sec31a, Sec61a1, Sec61a2, Sec61g, Sec62, Sec63, Secisbp2, Seh1l, Sel1l, Sel1l3, Selenof,
Selenoh, Selenoi, Selenoo, Selenos, Selenot, Selenow, Selplg, Sem1, Sema3f, Sema4d, Sema6b, Senp1, Senp3, Senp5, Sepsecs, Septin10, Septin11, Septin2, Septin9, Serac1, Serbp1, Serf2, Sergef, Serhl, Serinc1,
Serinc4, Sertad1, Sesn1, Sesn2, Sestd1, Set, Setbp1, Setd1a, Setd3, Setd6, Setdb2, Setmar, Sez6, Sez6l2, Sf1, Sf3a2, Sf3a3, Sf3b2, Sf3b6, Sfmbt1, Sfmbt2, Sfpq, Sft2d1, Sft2d2, Sfxn1,
Sfxn2, Sfxn4, Sfxn5, Sgf29, Sgip1, Sgk1, Sgk3, Sgms1, Sgms2, Sgo1, Sgo2, Sgpl1, Sgsm2, Sgsm3, Sgta, Sgtb, Sh2b1, Sh2b3, Sh3bgrl2, Sh3bgrl3, Sh3bp2, Sh3bp5, Sh3gl1, Sh3tc1, Sh3yl1,
Shank1, Shc1, Shc3, Shcbp1, Shcbp1l, Shisa3, Shld1, Shld2, Shmt1, Shmt2, Shoc2, Shox2, Shpk, Shprh, Shq1, Shroom3, Siah1a, Siah1b, Siah2, Sidt2, Siglec1, Sik1, Sik2, Sik3, Sike1,
Sil1, Sim2, Sin3b, Sinhcaf, Sipa1, Sipa1l3, Sir2l1, Siral2, Sirpa, Sirpd, Sirt1, Sirt4, Sirt6, Sirt7, Six4, Six6, Ska1, Ska3, Skap1, Skic2, Skic8, Skil, Skor2, Skp1, Skp2,
Slain1, Slain2, Slamf9, Slc10a3, Slc10a7, Slc11a1, Slc12a4, Slc12a6, Slc12a9, Slc15a3, Slc15a4, Slc16a1, Slc16a10, Slc16a13, Slc16a14, Slc16a3, Slc16a6, Slc16a9, Slc17a5, Slc17a6, Slc18a1, Slc19a1, Slc1a2, Slc22a15, Slc22a21,
Slc23a2, Slc24a4, Slc25a11, Slc25a12, Slc25a14, Slc25a19, Slc25a20, Slc25a26, Slc25a27, Slc25a28, Slc25a29, Slc25a3, Slc25a30, Slc25a31, Slc25a33, Slc25a36, Slc25a38, Slc25a39, Slc25a4, Slc25a44, Slc25a46, Slc25a53, Slc26a2, Slc27a4, Slc28a2,
Slc29a1, Slc29a2, Slc2a1, Slc2a3, Slc2a4, Slc2a6, Slc30a6, Slc30a7, Slc30a9, Slc31a2, Slc33a1, Slc34a3, Slc35a1, Slc35a3, Slc35a5, Slc35b1, Slc35b2, Slc35b3, Slc35c1, Slc35e2, Slc35e3, Slc36a1, Slc37a2, Slc37a3, Slc38a1,
Slc38a10, Slc38a12, Slc38a6, Slc38a7, Slc39a11, Slc39a13, Slc39a3, Slc39a6, Slc39a7, Slc39a9, Slc3a2, Slc43a3, Slc44a1, Slc45a4, Slc46a3, Slc49a4, Slc4a10, Slc4a7, Slc50a1, Slc5a11, Slc61a1, Slc66a1, Slc66a2, Slc67a2, Slc68a1,
Slc6a20a, Slc6a21, Slc6a5, Slc72a1, Slc7a1, Slc7a11, Slc7a4, Slc7a6, Slc7a6os, Slc7a7, Slc7a8, Slc8a2, Slc8b1, Slc9a1, Slc9a8, Slc9d1, Slco3a1, Slf2, Slfn5, Slfn8, Slirp, Slit2, Slitrk5, Slk, Slmap,
Slpi, Sltm, Slx1b, Slx4, Slx4ip, Slx9, Smad1, Smad2, Smad3, Smad5, Smad7, Smap1, Smarca4, Smarca5, Smarcal1, Smarcb1, Smarcc1, Smarcc2, Smarcd1, Smarcd3, Smarce1, Smc3, Smc6, Smchd1, Smdt1,
Smg5, Smg6, Smg7, Smg8, Smg9, Smim11, Smim12, Smim14, Smim30, Smim7, Smim8, Smn1, Smndc1, Smpd2, Smpd3, Smpd4, Smtn, Smu1, Smyd3, Smyd4, Smyd5, Snai1, Snap23, Snap29, Snap47,
Snapc1, Snapc2, Snapc3, Snapc5, Snapin, Sned1, Snf8, Snhg11, Snhg16, Snip1, Snph, Snrk, Snrnp200, Snrnp25, Snrnp27, Snrnp40, Snrnp48, Snrnp70, Snrpa1, Snrpb, Snrpb2, Snrpc, Snrpd1, Snrpd2, Snrpd3,
Snrpe, Snrpg, Snrpn, Snu13, Snupn, Snurf, Snw1, Snx1, Snx11, Snx12, Snx14, Snx15, Snx16, Snx17, Snx18, Snx19, Snx2, Snx20, Snx27, Snx29, Snx4, Snx5, Snx6, Snx8, Socs2,
Socs5, Sod1, Son, Sos1, Sowahc, Sowahd, Sox17, Sox7, Sox9, Sp100, Sp3, Sp8, Spaca6, Spaca9, Spag1, Spag5, Spag9, Spart, Spast, Spata1, Spata2, Spata20, Spata22, Spata24, Spata6l,
Spats2, Spc24, Spc25, Spcs2, Spcs3, Spdya, Spdye4b, Specc1, Specc1l, Speg, Spg11, Spg21, Spg7, Sphk1, Sphk2, Spice1, Spindoc, Spint1, Spire2, Spmip7, Spns1, Spns3, Spop, Spopl, Spout1,
Sppl2a, Sppl2b, Sppl3, Spr, Spring1, Sprtn, Spry1, Spry4, Spryd3, Spryd4, Spryd7, Spsb1, Sptan1, Sptbn2, Sptbn4, Sptlc1, Sptlc2, Sptssa, Spty2d1, Sqor, Sra1, Srcin1, Srd5a1, Srd5a3, Srebf1,
Srek1ip1, Srfbp1, Srl, Srm, Srp14, Srp19, Srp68, Srpk2, Srpra, Srprb, Srr, Srrd, Srrm1, Srrm3, Srsf1, Srsf10, Srsf11, Srsf2, Srsf4, Srsf5, Srsf6, Srsf7, Srxn1, Ss18, Ssb,
Ssbp1, Ssbp2, Ssh2, Ssmem1, Ssna1, Ssr1, Ssr4, Ssrp1, Ssu72, St3gal2, St3gal3, St7, St7l, St8sia4, Stab1, Stag1, Stag3, Stambpl1, Stap1, Stap2, Stard3nl, Stard4, Stard5, Stard6, Stard7,
Stard8, Stard9, Stat3, Stat5b, Stat6, Steap3, Stim2, Stk11, Stk11ip, Stk16, Stk17b, Stk25, Stk26, Stk31, Stk32c, Stk38, Stk38l, Stk4, Stkld1, Stmn1, Stmn2, Stn1, Stom, Stoml1, Stoml2,
Ston1, Stox1, Stpg2, Strada, Strap, Strbp, Strip1, Strn3, Stt3a, Stx11, Stx12, Stx16, Stx17, Stx18, Stx1a, Stx5a, Stx6, Stx7, Stx8, Stxbp3, Stxbp4, Styx, Styxl1, Sub1, Sucla2,
Suco, Suds3, Sufu, Sugct, Sugp2, Sumf1, Sumf2, Sumo1, Sumo3, Sun3, Supt16, Supt20, Supt3, Supt5, Supt6, Surf4, Surf6, Susd1, Susd6, Sv2b, Svop, Swap70, Swi5, Swsap1, Syce1,
Syf2, Syk, Sympk, Syncrip, Syndig1l, Syngr1, Syngr4, Synj1, Synj2, Synm, Synrg, Syp, Sys1, Syt11, Syt14, Szt2, Tab1, Tab2, Tacc1, Taco1, Tada1, Tada2a, Tada2b, Tada3, Taf10,
Taf11, Taf12, Taf13, Taf15, Taf1a, Taf1b, Taf1c, Taf1d, Taf4, Taf4b, Taf5, Taf5l, Taf6, Taf6l, Taf7, Taf8, Tal1, Tamm41, Tanc1, Tango2, Tango6, Tank, Taok1, Taok2, Taok3,
Tap1, Tap2, Tapbp, Tapt1, Tarbp1, Tarbp2, Tardbp, Tarm1, Tars1, Tars2, Tas1r1, Tas2r136, Tasor2, Tasp1, Tatdn1, Tatdn3, Tax1bp1, Tax1bp3, Tbc1d1, Tbc1d10a, Tbc1d10b, Tbc1d10c, Tbc1d13, Tbc1d14, Tbc1d15,
Tbc1d17, Tbc1d20, Tbc1d22a, Tbc1d22b, Tbc1d23, Tbc1d24, Tbc1d31, Tbc1d32, Tbc1d7, Tbc1d8, Tbc1d9b, Tbca, Tbcb, Tbcd, Tbce, Tbcel, Tbck, Tbk1, Tbl1xr1, Tbl3, Tbp, Tbpl1, Tbr1, Tbrg1, Tbrg4,
Tbx15, Tbx22, Tbx3, Tbxas1, Tcam1, Tcea1, Tcerg1, Tcf12, Tcf19, Tcf24, Tcf25, Tcf4, Tcf7, Tchp, Tcof1, Tcp1, Tcp11l1, Tcta, Tctn3, Tdp2, Tdrd1, Tdrd12, Tdrd3, Tdrd7, Tecpr1,
Tecpr2, Tedc1, Tedc2, Tef, Tefm, Telo2, Tenm4, Tent2, Tent4a, Tent4b, Tepsin, Terf2, Tes, Tesmin, Tespa1, Tet2, Tet3, Tex10, Tex14, Tex19.1, Tex2, Tex30, Tex9, Tfam, Tfap2b,
Tfap2c, Tfap2d, Tfb2m, Tfdp2, Tfeb, Tfg, Tfip11, Tfpt, Tgds, Tgfb2, Tgfbi, Tgfbr2, Tgfbrap1, Tgif1, Tgs1, Thada, Thap11, Thap12, Thap2, Thap4, Thap7, Thbs1, Thbs4, Them4, Them6,
Themis2, Thg1l, Thnsl1, Thoc1, Thoc3, Thop1, Thra, Thumpd1, Thumpd2, Thumpd3, Thyn1, Tia1, Tiam1, Ticrr, Tigar, Tigd2, Tigd5, Timcc, Timeless, Timm17b, Timm21, Timm44, Timm50, Timm8b, Timm9,
Timp2, Tipin, Tiprl, Tirap, Tk2, Tlcd3a, Tle1, Tle6, Tlk1, Tll1, Tln1, Tlx2, Tlx3, Tm2d1, Tm2d3, Tm7sf2, Tm9sf2, Tm9sf3, Tm9sf4, Tma16, Tma7, Tmbim4, Tmc6, Tmcc1, Tmco1,
Tmco2, Tmco6, Tmed10, Tmed2, Tmed3, Tmed4, Tmed9, Tmeff2, Tmem101, Tmem106b, Tmem106c, Tmem108, Tmem109, Tmem11, Tmem115, Tmem116, Tmem120b, Tmem123, Tmem126a, Tmem126b, Tmem127, Tmem128, Tmem131, Tmem135, Tmem143,
Tmem147, Tmem14a, Tmem154, Tmem156, Tmem160, Tmem161a, Tmem161b, Tmem163, Tmem164, Tmem165, Tmem167, Tmem167b, Tmem168, Tmem169, Tmem170, Tmem170b, Tmem175, Tmem177, Tmem179b, Tmem183a, Tmem184c, Tmem186, Tmem19, Tmem191, Tmem198,
Tmem201, Tmem203, Tmem205, Tmem208, Tmem209, Tmem214, Tmem216, Tmem217, Tmem218, Tmem219, Tmem220, Tmem222, Tmem223, Tmem229b, Tmem230, Tmem231, Tmem234, Tmem237, Tmem242, Tmem243, Tmem245, Tmem248, Tmem260, Tmem267, Tmem33,
Tmem38a, Tmem38b, Tmem39a, Tmem39b, Tmem40, Tmem41b, Tmem42, Tmem43, Tmem50b, Tmem53, Tmem63a, Tmem63b, Tmem65, Tmem68, Tmem69, Tmem70, Tmem79, Tmem80, Tmem86a, Tmem8b, Tmem91, Tmem94, Tmem97, Tmem9b, Tmsb4x,
Tmub1, Tmub2, Tmx1, Tmx2, Tmx3, Tnfaip1, Tnfaip2, Tnfaip3, Tnfaip8l1, Tnfrsf1b, Tnfrsf21, Tnfrsf23, Tnfrsf26, Tnfrsf9, Tnfsf13, Tnfsf14, Tnik, Tnip1, Tnk2, Tnks, Tnks2, Tnnt1, Tnpo1, Tnrc6b, Tns1,
Tob1, Tob2, Togaram1, Tollip, Tom1l2, Tomm20, Tomm22, Tomm6, Tomm7, Top1, Top1mt, Top3b, Tor1a, Tor1aip1, Tor1aip2, Tor1b, Tor2a, Tox4, Tpd52l2, Tpgs1, Tph2, Tpk1, Tpm1, Tpmt, Tpp1,
Tpp2, Tpr, Tpt1, Tra2a, Trabd, Tradd, Traf3ip3, Traf6, Traip, Tram1, Trap1, Trappc1, Trappc12, Trappc13, Trappc14, Trappc2b, Trappc2l, Trappc3, Trappc5, Trappc9, Trav16, Trav3-4, Trdmt1, Trem1, Trem3,
Trex1, Trf, Trhde, Triap1, Trib1, Trib3, Trim13, Trim17, Trim23, Trim25, Trim26, Trim30a, Trim30b, Trim32, Trim34a, Trim35, Trim36, Trim37, Trim39, Trim41, Trim44, Trim46, Trim56, Trim6, Trim62,
Trim69, Trim71, Trio, Triobp, Trip10, Trip11, Trip12, Trip4, Trir, Trit1, Trmo, Trmt10b, Trmt10c, Trmt11, Trmt112, Trmt13, Trmt2a, Trmt44, Trmt5, Trmt6, Trmt61a, Trmu, Trnau1ap, Trnt1, Troap,
Trp53, Trp53bp1, Trp53rka, Trp53rkb, Trpc4ap, Trpc7, Trpm2, Trpm7, Trpm8, Trpv2, Trub1, Trub2, Tsacc, Tsc1, Tsc22d1, Tsc22d3, Tsc22d4, Tsen15, Tsen2, Tsen54, Tsfm, Tsga10, Tsn, Tsnax, Tspan33,
Tspan4, Tspyl2, Tsr1, Tsr3, Tssk6, Tst, Tstd3, Ttbk2, Ttc1, Ttc13, Ttc14, Ttc16, Ttc17, Ttc19, Ttc21a, Ttc27, Ttc3, Ttc33, Ttc38, Ttc39a, Ttc39d, Ttc4, Ttc5, Ttc7, Ttc9b,
Ttc9c, Ttf1, Ttf2, Ttl, Ttll1, Ttll11, Ttll12, Ttll13, Ttll4, Ttll9, Ttpal, Ttyh2, Tuba4a, Tuba8, Tubb2a, Tubb2b, Tubd1, Tube1, Tubg1, Tubg2, Tubgcp2, Tubgcp3, Tufm, Tulp4, Tusc1,
Tusc2, Tut7, Twf1, Twf2, Twist1, Twnk, Txlna, Txndc11, Txndc15, Txndc9, Txnip, Txnl1, Txnl4a, Txnl4b, Txnrd1, Txnrd2, Tyms, Tyw1, Tyw2, Tyw3, Tyw5, Tzmp1, U2af1, U2af1l4, U2af2,
U2surp, Uap1, Uap1l1, Uba2, Uba3, Uba52, Ubac1, Ubac2, Ubap1, Ubap2, Ubb, Ubc, Ube2a, Ube2b, Ube2c, Ube2d1, Ube2d2a, Ube2d3, Ube2g1, Ube2g2, Ube2j1, Ube2j2, Ube2k, Ube2m, Ube2n,
Ube2o, Ube2q2, Ube2r2, Ube2s, Ube2t, Ube2v1, Ube2v2, Ube2z, Ube3a, Ube3b, Ube3c, Ube3d, Ube4a, Ubiad1, Ubl4a, Ubl5, Ubl7, Ublcp1, Ubn1, Ubox5, Ubqln1, Ubr1, Ubr4, Ubr7, Ubtd1,
Ubxn1, Ubxn11, Ubxn2b, Ubxn7, Ubxn8, Uchl3, Uchl5, Uckl1, Uevld, Ufl1, Ufsp2, Uggt1, Uggt2, Ugt1a6a, Uhrf1, Ulbp1, Ulk1, Umad1, Unc119b, Unc13a, Unc13d, Unc45a, Unc50, Ung, Unk,
Upf1, Uqcc1, Uqcc2, Uqcc3, Uqcc4, Uqcc5, Uqcr11, Uqcrc1, Uqcrc2, Uqcrfs1, Uqcrh, Uqcrq, Urb2, Urgcp, Urod, Uros, Usb1, Usf1, Usf2, Usp1, Usp10, Usp12, Usp14, Usp16, Usp19,
Usp2, Usp20, Usp21, Usp22, Usp25, Usp28, Usp30, Usp32, Usp33, Usp35, Usp36, Usp37, Usp39, Usp40, Usp42, Usp45, Usp46, Usp53, Usp8, Uspl1, Utp11, Utp14b, Utp15, Utp20, Utp23,
Utp25, Utp3, Utp4, Utp6, Uvrag, Uvssa, Uxt, Vamp1, Vamp2, Vamp3, Vamp8, Vapa, Vapb, Vars2, Vav1, Vbp1, Vcf1, Vcp, Vcpip1, Vcpkmt, Vdac2, Vdac3, Vegfa, Vgf, Virma,
Vkorc1l1, Vma12, Vma21, Vma22, Vmac, Vmn1r23, Vmn1r34, Vmn2r67, Vmp1, Vopp1, Vpreb1a, Vps11, Vps13a, Vps13b, Vps13c, Vps13d, Vps16, Vps18, Vps25, Vps28, Vps33a, Vps35, Vps35l, Vps36, Vps37b,
Vps37c, Vps41, Vps45, Vps4a, Vps4b, Vps50, Vps51, Vps53, Vps54, Vps72, Vps8, Vps9d1, Vrk1, Vrk2, Vsig10, Vta1, Vti1a, Vti1b, Vwa3b, Wac, Wars1, Wars2, Washc1, Washc2, Washc3,
Washc4, Washc5, Wasl, Wbp2, Wbp4, Wdcp, Wdfy1, Wdfy3, Wdfy4, Wdpcp, Wdr12, Wdr18, Wdr19, Wdr24, Wdr25, Wdr26, Wdr3, Wdr31, Wdr33, Wdr36, Wdr4, Wdr41, Wdr43, Wdr44, Wdr45b,
Wdr48, Wdr5, Wdr59, Wdr5b, Wdr62, Wdr7, Wdr70, Wdr73, Wdr74, Wdr75, Wdr76, Wdr77, Wdr81, Wdr89, Wdr90, Wdr91, Wdsub1, Wdtc1, Wee2, Wfdc3, Whamm, Whr1, Wif1, Wipf1, Wipf2,
Wipi2, Wiz, Wnk1, Wrap53, Wrap73, Wtap, Wwox, Wwp1, Wwp2, Xab2, Xkr5, Xkr8, Xndc1, Xntrpc, Xpa, Xpnpep1, Xpo4, Xpo5, Xpo6, Xpo7, Xpot, Xrcc1, Xrcc2, Xrcc4, Xrcc5,
Xrcc6, Xrn1, Xrn2, Xrra1, Xtbd1, Xxylt1, Yars2, Ybx1, Ydjc, Yeats4, Yif1a, Yif1b, Yipf2, Yipf3, Yipf4, Yipf5, Yipf6, Yjefn3, Yju2, Yju2b, Ykt6, Ylpm1, Yme1l1, Ypel3, Yrdc,
Ythdf1, Ythdf2, Ywhae, Ywhah, Ywhaq, Ywhaz, Yy2, Zbed4, Zbed6, Zbtb11, Zbtb12, Zbtb17, Zbtb18, Zbtb22, Zbtb24, Zbtb26, Zbtb35, Zbtb41, Zbtb43, Zbtb48, Zbtb49, Zbtb6, Zbtb7a, Zbtb8os, Zbtb9,
Zc3h10, Zc3h11a, Zc3h13, Zc3h14, Zc3h15, Zc3h18, Zc3h3, Zc3h4, Zc3h7a, Zc3h8, Zc3hav1, Zc3hav1l, Zc3hc1, Zcchc10, Zcchc17, Zcchc2, Zcchc4, Zcchc7, Zcchc8, Zcchc9, Zcrb1, Zcwpw1, Zdhhc12, Zdhhc13, Zdhhc16,
Zdhhc18, Zdhhc20, Zdhhc21, Zdhhc24, Zdhhc3, Zdhhc4, Zdhhc6, Zeb2, Zer1, Zfand2a, Zfand2b, Zfand5, Zfas1, Zfc3h1, Zfhx4, Zfp1, Zfp1006, Zfp101, Zfp106, Zfp11, Zfp110, Zfp119a, Zfp119b, Zfp12, Zfp128,
Zfp141, Zfp142, Zfp143, Zfp146, Zfp157, Zfp160, Zfp169, Zfp180, Zfp182, Zfp189, Zfp202, Zfp207, Zfp213, Zfp219, Zfp235, Zfp236, Zfp239, Zfp248, Zfp251, Zfp26, Zfp263, Zfp268, Zfp276, Zfp277, Zfp28,
Zfp280b, Zfp280c, Zfp280d, Zfp281, Zfp282, Zfp286, Zfp292, Zfp318, Zfp322a, Zfp324, Zfp329, Zfp341, Zfp346, Zfp35, Zfp358, Zfp36, Zfp367, Zfp369, Zfp36l2, Zfp382, Zfp386, Zfp39, Zfp397, Zfp398, Zfp41,
Zfp410, Zfp426, Zfp444, Zfp446, Zfp451, Zfp457, Zfp458, Zfp46, Zfp493, Zfp507, Zfp512, Zfp512b, Zfp513, Zfp518a, Zfp523, Zfp526, Zfp54, Zfp553, Zfp560, Zfp566, Zfp568, Zfp58, Zfp593, Zfp595, Zfp597,
Zfp598, Zfp60, Zfp606, Zfp607b, Zfp609, Zfp61, Zfp617, Zfp618, Zfp62, Zfp623, Zfp638, Zfp639, Zfp644, Zfp646, Zfp65, Zfp652, Zfp653, Zfp655, Zfp661, Zfp664, Zfp667, Zfp668, Zfp68, Zfp688, Zfp69,
Zfp692, Zfp696, Zfp7, Zfp707, Zfp708, Zfp709, Zfp710, Zfp712, Zfp715, Zfp719, Zfp738, Zfp740, Zfp746, Zfp747, Zfp747l1, Zfp748, Zfp768, Zfp770, Zfp777, Zfp784, Zfp786, Zfp787, Zfp788, Zfp799, Zfp800,
Zfp809, Zfp810, Zfp82, Zfp830, Zfp839, Zfp84, Zfp846, Zfp865, Zfp866, Zfp87, Zfp871, Zfp874a, Zfp874b, Zfp882, Zfp90, Zfp933, Zfp94, Zfp953, Zfp956, Zfp958, Zfp959, Zfp961, Zfp994, Zfpl1, Zfyve1,
Zfyve16, Zfyve19, Zfyve26, Zfyve27, Zfyve9, Zgrf1, Zhx2, Zhx3, Zic1, Zic4, Zkscan1, Zkscan16, Zkscan17, Zkscan3, Zkscan5, Zkscan8, Zmat1, Zmat2, Zmpste24, Zmym1, Zmym4, Zmym5, Zmym6, Zmynd11, Zmynd12,
Zmynd19, Znfx1, Zng1, Znhit1, Znhit3, Znrd2, Znrf2, Zp1, Zpbp2, Zpr1, Zranb1, Zranb3, Zrsr2-ps1, Zscan2, Zscan20, Zscan21, Zscan22, Zscan25, Zscan26, Zswim1, Zswim3, Zswim6, Zswim7, Zswim8, Zup1,
Zw10, Zwilch, Zwint, Zxdc, Zyg11b, Zyx

Transcription factor: Cbx8 (chromobox 8)
